# spondylosis

Organism: Homo sapiens
Source: Harmonizome dataset DISEASES Text-mining Gene-Disease Association Evidence Scores
Set type: disease
Association: gene-disease associations from automated text-mining of biomedical literature
Measurement: association by text-mining

An bone structure disease that involves degeneration between vertebra located_in vertebral column. (Human Disease Ontology, DOID_2247)

Genes (65):
- COL6A1 (collagen type VI alpha 1 chain)
- SPX (spexin hormone)
- NDUFB8 (NADH:ubiquinone oxidoreductase subunit B8)
- AVPR2 (arginine vasopressin receptor 2)
- TSSK4 (testis specific serine kinase 4)
- HTRA1 (HtrA serine peptidase 1)
- CANT1 (calcium activated nucleotidase 1)
- QRSL1 (glutaminyl-tRNA amidotransferase subunit QRSL1)
- SLC22A9 (solute carrier family 22 member 9)
- HGD (homogentisate 1,2-dioxygenase)
- S100B (S100 calcium binding protein B)
- CACNA1F (calcium voltage-gated channel subunit alpha1 F)
- PLA2G5 (phospholipase A2 group V)
- SLC22A11 (solute carrier family 22 member 11)
- CYREN (cell cycle regulator of NHEJ)
- IFT122 (intraflagellar transport 122)
- BMP2 (bone morphogenetic protein 2)
- ADGRL4 (adhesion G protein-coupled receptor L4)
- BMP6 (bone morphogenetic protein 6)
- TBPL1 (TATA-box binding protein like 1)
- WRNIP1 (WRN helicase interacting protein 1)
- MRAP (melanocortin 2 receptor accessory protein)
- VCAN (versican)
- TMTC1 (transmembrane O-mannosyltransferase targeting cadherins 1)
- MYRF (myelin regulatory factor)
- CYB5R3 (cytochrome b5 reductase 3)
- ENO2 (enolase 2)
- KLK8 (kallikrein related peptidase 8)
- ITK (IL2 inducible T cell kinase)
- CTSH (cathepsin H)
- SLC26A2 (solute carrier family 26 member 2)
- SETD2 (SET domain containing 2, histone lysine methyltransferase)
- PYCR1 (pyrroline-5-carboxylate reductase 1)
- NUMB (NUMB endocytic adaptor protein)
- CRK (CRK proto-oncogene, adaptor protein)
- UBA52 (ubiquitin A-52 residue ribosomal protein fusion product 1)
- TSKU (tsukushi, small leucine rich proteoglycan)
- ACAN (aggrecan)
- SPAST (spastin)
- PIN1 (peptidylprolyl cis/trans isomerase, NIMA-interacting 1)
- EPM2A (EPM2A glucan phosphatase, laforin)
- GDF5 (growth differentiation factor 5)
- KLF6 (KLF transcription factor 6)
- BMPR1A (bone morphogenetic protein receptor type 1A)
- FICD (FIC domain protein adenylyltransferase)
- NCOA1 (nuclear receptor coactivator 1)
- PARK7 (Parkinsonism associated deglycase)
- IHH (Indian hedgehog signaling molecule)
- CYB5A (cytochrome b5 type A)
- LAX1 (lymphocyte transmembrane adaptor 1)
- UBE2K (ubiquitin conjugating enzyme E2 K)
- CCN1 (cellular communication network factor 1)
- FECH (ferrochelatase)
- TGFB1 (transforming growth factor beta 1)
- BMPR2 (bone morphogenetic protein receptor type 2)
- VDR (vitamin D receptor)
- CCR1 (C-C motif chemokine receptor 1)
- FBL (fibrillarin rRNA 2'-O-methyltransferase)
- PRSS1 (serine protease 1)
- KL (klotho)
- PPT1 (palmitoyl-protein thioesterase 1)
- COL2A1 (collagen type II alpha 1 chain)
- WRN (WRN RecQ like helicase)
- SPARC (secreted protein acidic and cysteine rich)
- FBLL1 (fibrillarin like rRNA 2'-O-methyltransferase 1)
